Organism: Mus musculus
Source: Gene Ontology annotations
Aspect: biological process
Evidence codes: IDA direct assay; ISO sequence orthology

Genes annotated directly (3):
- Slfn9 (schlafen 9): involved in, ISO
- Slfn8 (schlafen 8): involved in, IDA PMID:29563550; ISO
- Pop1 (processing of precursor 1, ribonuclease P/MRP family, (S. cerevisiae)): involved in, ISO

Further genes annotated to more specific terms (8):
- Trnt1
- Exosc9 (exosome component 9)
- Exosc2 (exosome component 2)
- Exosc7 (exosome component 7)
- Exosc3 (exosome component 3)
- Zcchc7 (zinc finger, CCHC domain containing 7)
- Exosc10 (exosome component 10)
- Exosc8 (exosome component 8)

GO term: tRNA decay
The chemical reactions and pathways resulting in the breakdown of tRNA, transfer RNA, a class of relatively small RNA molecules responsible for mediating the insertion of amino acids into the sequence of nascent polypeptide chains during protein synthesis.
Identifier: GO:0016078
Synonyms: tRNA breakdown; tRNA catabolic process; tRNA catabolism; tRNA degradation
Parent terms: is a tRNA metabolic process; is a RNA catabolic process
Child terms with annotated genes: tRNA surveillance (8)
